Organism: Homo sapiens
Source: Harmonizome dataset Reactome Pathways 2024
Set type: pathway
Association: protein-pathway associations from curated pathways
Measurement: association by literature curation

Genes (15):
- AMER1 (APC membrane recruitment protein 1)
- APC (APC regulator of Wnt signaling pathway)
- AXIN1 (axin 1)
- CSNK1A1 (casein kinase 1 alpha 1)
- CTNNB1 (catenin beta 1)
- GSK3B (glycogen synthase kinase 3 beta)
- PPP2CA (protein phosphatase 2 catalytic subunit alpha)
- PPP2CB (protein phosphatase 2 catalytic subunit beta)
- PPP2R1A (protein phosphatase 2 scaffold subunit Aalpha)
- PPP2R1B (protein phosphatase 2 scaffold subunit Abeta)
- PPP2R5A (protein phosphatase 2 regulatory subunit B'alpha)
- PPP2R5B (protein phosphatase 2 regulatory subunit B'beta)
- PPP2R5C (protein phosphatase 2 regulatory subunit B'gamma)
- PPP2R5D (protein phosphatase 2 regulatory subunit B'delta)
- PPP2R5E (protein phosphatase 2 regulatory subunit B'epsilon)

Set: CTNNB1 S33 mutants aren't phosphorylated
Link: https://reactome.org/PathwayBrowser/#/R-HSA-5358747
